RIG-I-like receptor signaling pathway
Mus musculus, miEAA, KEGG mature

microRNAs (175):
mmu-let-7b-5p, mmu-miR-106b-5p, mmu-miR-10a-5p, mmu-miR-10b-5p, mmu-miR-1187, mmu-miR-1195, mmu-miR-1198-5p, mmu-miR-1199-5p, mmu-miR-124-3p, mmu-miR-125a-5p, mmu-miR-125b-2-3p, mmu-miR-125b-5p, mmu-miR-129-1-3p, mmu-miR-129-2-3p, mmu-miR-129-5p, mmu-miR-1306-5p, mmu-miR-134-5p, mmu-miR-136-5p, mmu-miR-141-3p, mmu-miR-143-3p, mmu-miR-144-3p, mmu-miR-146a-3p, mmu-miR-146a-5p, mmu-miR-146b-5p, mmu-miR-149-5p,
mmu-miR-155-5p, mmu-miR-15a-5p, mmu-miR-17-5p, mmu-miR-181a-5p, mmu-miR-1839-5p, mmu-miR-188-3p, mmu-miR-1896, mmu-miR-18a-5p, mmu-miR-18b-5p, mmu-miR-1928, mmu-miR-1930-5p, mmu-miR-1955-3p, mmu-miR-1969, mmu-miR-19a-3p, mmu-miR-19b-3p, mmu-miR-1a-3p, mmu-miR-1b-5p, mmu-miR-200b-3p, mmu-miR-200c-3p, mmu-miR-203-3p, mmu-miR-206-3p, mmu-miR-20a-5p, mmu-miR-214-3p, mmu-miR-216a-5p, mmu-miR-216b-5p,
mmu-miR-21a-5p, mmu-miR-221-3p, mmu-miR-222-3p, mmu-miR-223-3p, mmu-miR-224-5p, mmu-miR-24-3p, mmu-miR-26a-5p, mmu-miR-291b-3p, mmu-miR-296-3p, mmu-miR-297a-5p, mmu-miR-297b-3p, mmu-miR-297b-5p, mmu-miR-297c-5p, mmu-miR-298-5p, mmu-miR-301b-3p, mmu-miR-3057-3p, mmu-miR-3058-5p, mmu-miR-3064-5p, mmu-miR-3065-5p, mmu-miR-3068-5p, mmu-miR-3070-2-3p, mmu-miR-3070-3p, mmu-miR-3075-5p, mmu-miR-3077-3p, mmu-miR-3079-5p,
mmu-miR-3082-5p, mmu-miR-3084-3p, mmu-miR-3085-3p, mmu-miR-3086-3p, mmu-miR-3089-5p, mmu-miR-3095-5p, mmu-miR-30e-5p, mmu-miR-3105-5p, mmu-miR-3106-5p, mmu-miR-323-3p, mmu-miR-324-3p, mmu-miR-326-3p, mmu-miR-329-3p, mmu-miR-330-5p, mmu-miR-335-3p, mmu-miR-339-5p, mmu-miR-340-5p, mmu-miR-3471, mmu-miR-3473c, mmu-miR-3473d, mmu-miR-3475-3p, mmu-miR-34a-5p, mmu-miR-34b-5p, mmu-miR-34c-5p, mmu-miR-351-5p,
mmu-miR-3572-3p, mmu-miR-362-3p, mmu-miR-362-5p, mmu-miR-376c-3p, mmu-miR-381-3p, mmu-miR-384-3p, mmu-miR-425-5p, mmu-miR-434-3p, mmu-miR-449a-5p, mmu-miR-449b, mmu-miR-449c-5p, mmu-miR-465a-5p, mmu-miR-465b-5p, mmu-miR-465c-5p, mmu-miR-466a-3p, mmu-miR-466a-5p, mmu-miR-466b-3p, mmu-miR-466c-3p, mmu-miR-466d-3p, mmu-miR-466d-5p, mmu-miR-466e-3p, mmu-miR-466e-5p, mmu-miR-466f, mmu-miR-466f-3p, mmu-miR-466f-5p,
mmu-miR-466h-3p, mmu-miR-466h-5p, mmu-miR-466i-3p, mmu-miR-466i-5p, mmu-miR-466j, mmu-miR-466k, mmu-miR-466l-3p, mmu-miR-466l-5p, mmu-miR-466m-3p, mmu-miR-466m-5p, mmu-miR-466n-3p, mmu-miR-466n-5p, mmu-miR-466o-3p, mmu-miR-466p-3p, mmu-miR-466p-5p, mmu-miR-466q, mmu-miR-467f, mmu-miR-467g, mmu-miR-5098, mmu-miR-5107-5p, mmu-miR-511-3p, mmu-miR-5113, mmu-miR-5114, mmu-miR-5116, mmu-miR-5119,
mmu-miR-5123, mmu-miR-5124a, mmu-miR-5133, mmu-miR-5135, mmu-miR-539-3p, mmu-miR-541-5p, mmu-miR-546, mmu-miR-590-5p, mmu-miR-654-3p, mmu-miR-665-3p, mmu-miR-669c-3p, mmu-miR-669f-3p, mmu-miR-669m-3p, mmu-miR-669m-5p, mmu-miR-674-5p, mmu-miR-686, mmu-miR-706, mmu-miR-709, mmu-miR-743a-3p, mmu-miR-743b-3p, mmu-miR-7a-5p, mmu-miR-7b-5p, mmu-miR-804, mmu-miR-876-5p, mmu-miR-9-5p
